Organism: Homo sapiens
Source: Biocyc, Enrichment Map gene sets

Genes (3):
ADSL, ATIC, PAICS

Pathway: inosine-5'-phosphate biosynthesis
Identifier: PWY-6124
